Organism: Rattus norvegicus
Source: Gene Ontology annotations
Aspect: biological process
Evidence codes: IEA electronic annotation; ISO sequence orthology

Genes annotated directly (2):
- Tbx5 (T-box transcription factor 5): acts upstream of positive effect, ISO
- Gja5 (gap junction protein, alpha 5): involved in, IEA; ISO

GO term: bundle of His cell to Purkinje myocyte communication by electrical coupling
The process that mediates signaling interactions between a bundle of His cardiac muscle cell and a Purkinje myocyte by transfer of current between their adjacent cytoplasms via intercellular protein channels.
Identifier: GO:0086054
Synonyms: bundle of His cardiac muscle cell to Purkinje myocyte communication by electrical coupling
Parent terms: is a cell communication by electrical coupling involved in cardiac conduction; is a bundle of His cell to Purkinje myocyte communication
